genital herpes
Xenopus laevis, Alliance of Genome Resources disease annotations

A herpes simplex that results in infection located in genital system, or located in rectum, has material basis in Human herpesvirus 1 (Simplexvirus humanalpha1) or 2 (Simplexvirus humanalpha2), which is transmitted by sexual contact. The infection has symptom sores, has symptom fever, and has symptom swollen glands.

Identifier: DOID:8704
Synonyms: genital herpes simplex; herpes genitalia; herpes genitalis; Herpes Simplex Virus Genital Infection; venereal herpes; virus-genital herpes
Parent terms: is a herpes simplex; is a Viral Sexually Transmitted Diseases
Evidence codes: IEA electronic annotation

Associated genes (1):
- stat4.L (signal transducer and activator of transcription 4 L homeolog): implicated via orthology, IEA based on STAT4 (Hsa)
